Organism: Homo sapiens
Source: Enrichr library GTEx Tissues V8 2023
Set type: genes expressed above or below average in a tissue or tissue sample
Resource: https://gtexportal.org/home/

Up-regulated or higher (100):
- ABCA10 (ATP binding cassette subfamily A member 10)
- ABCA8 (ATP binding cassette subfamily A member 8)
- AFAP1L2 (actin filament associated protein 1 like 2)
- ANGPTL7 (angiopoietin like 7)
- APOD (apolipoprotein D)
- ARHGAP19 (Rho GTPase activating protein 19)
- ARHGAP39 (Rho GTPase activating protein 39)
- ARHGEF10 (Rho guanine nucleotide exchange factor 10)
- BIRC7 (baculoviral IAP repeat containing 7)
- BMP8B (bone morphogenetic protein 8b)
- CASKIN2 (CASK interacting protein 2)
- CDH19 (cadherin 19)
- CLCN2 (chloride voltage-gated channel 2)
- CLDN19 (claudin 19)
- CLDN20 (claudin 20)
- CNTF (ciliary neurotrophic factor)
- COL28A1 (collagen type XXVIII alpha 1 chain)
- DCLK3 (doublecortin like kinase 3)
- DHH (desert hedgehog signaling molecule)
- DRP2 (dystrophin related protein 2)
- EBF2 (EBF transcription factor 2)
- EGFL8 (EGF like domain multiple 8)
- EGR2 (early growth response 2)
- EHBP1 (EH domain binding protein 1)
- EMILIN3 (elastin microfibril interfacer 3)
- ENTPD2 (ectonucleoside triphosphate diphosphohydrolase 2)
- EPB41L2 (erythrocyte membrane protein band 4.1 like 2)
- EXTL1 (exostosin like glycosyltransferase 1)
- FGFBP2 (fibroblast growth factor binding protein 2)
- FIGN (fidgetin, microtubule severing factor)
- FMNL3 (formin like 3)
- FOXD1 (forkhead box D1)
- FOXD2 (forkhead box D2)
- FOXD3 (forkhead box D3)
- GAL3ST1 (galactose-3-O-sulfotransferase 1)
- GAS2L3 (growth arrest specific 2 like 3)
- GFRA3 (GDNF family receptor alpha 3)
- GJC3 (gap junction protein gamma 3)
- GLI1 (GLI family zinc finger 1)
- HSPA12A (heat shock protein family A (Hsp70) member 12A)
- IL17B (interleukin 17B)
- IL1RAPL1 (interleukin 1 receptor accessory protein like 1)
- INF2 (inverted formin 2)
- ITGA6 (integrin subunit alpha 6)
- ITGB4 (integrin subunit beta 4)
- ITGB8 (integrin subunit beta 8)
- KANK4 (KN motif and ankyrin repeat domains 4)
- KCNK12 (potassium two pore domain channel subfamily K member 12)
- KIF19 (kinesin family member 19)
- KLRG2 (killer cell lectin like receptor G2)
- LCTL (lactase like)
- LGI4 (leucine rich repeat LGI family member 4)
- LMTK1 (lemur tail kinase 1)
- MAPK8IP1 (mitogen-activated protein kinase 8 interacting protein 1)
- MATN3 (matrilin 3)
- MIA (MIA SH3 domain containing)
- MICALL2 (MICAL like 2)
- MPZ (myelin protein zero)
- NCMAP (non-compact myelin associated protein)
- NEK1 (NIMA related kinase 1)
- NGFR (nerve growth factor receptor)
- OR2AT4 (olfactory receptor family 2 subfamily AT member 4)
- OR6B2 (olfactory receptor family 6 subfamily B member 2)
- OR6B3 (olfactory receptor family 6 subfamily B member 3)
- OTUD7B (OTU deubiquitinase 7B)
- PAPLN (papilin, proteoglycan like sulfated glycoprotein)
- PLEKHA4 (pleckstrin homology domain containing A4)
- PMP22 (peripheral myelin protein 22)
- PRICKLE1 (prickle planar cell polarity protein 1)
- PRIMA1 (proline rich membrane anchor 1)
- PRRG3 (proline rich and Gla domain 3)
- PRX (periaxin)
- PTCH1 (patched 1)
- PTPDC1 (protein tyrosine phosphatase domain containing 1)
- PTPRU (protein tyrosine phosphatase receptor type U)
- RTKN (rhotekin)
- SBSPON (somatomedin B and thrombospondin type 1 domain containing)
- SCN7A (sodium voltage-gated channel alpha subunit 7)
- SECISBP2L (SECIS binding protein 2 like)
- SEMA3B (semaphorin 3B)
- SEMA4C (semaphorin 4C)
- SEMA5A (semaphorin 5A)
- SFRP5 (secreted frizzled related protein 5)
- SHC4 (SHC adaptor protein 4)
- SHH (sonic hedgehog signaling molecule)
- SLC25A48 (solute carrier family 25 member 48)
- SLC2A1 (solute carrier family 2 member 1)
- SMCO3 (single-pass membrane protein with coiled-coil domains 3)
- SORCS1 (sortilin related VPS10 domain containing receptor 1)
- SPTBN5 (spectrin beta, non-erythrocytic 5)
- ST6GALNAC2 (ST6 N-acetylgalactosaminide alpha-2,6-sialyltransferase 2)
- THSD7A (thrombospondin type 1 domain containing 7A)
- TLDC2 (TBC/LysM-associated domain containing 2)
- TMEM215 (transmembrane protein 215)
- TMPRSS5 (transmembrane serine protease 5)
- USP53 (ubiquitin specific peptidase 53)
- VIT (vitrin)
- VWA1 (von Willebrand factor A domain containing 1)
- WNT6 (Wnt family member 6)
- ZDHHC8 (zDHHC palmitoyltransferase 8)

Gene set: Nerve - Tibial Female 50-59
